Organism: Homo sapiens
Source: Enrichr library DSigDB
Set type: genes related to a drug: targets, kinase assay hits, perturbation signatures and literature links
Resource: http://tanlab.ucdenver.edu/DSigDB/DSigDBv1.0/

Genes (11):
ABCB1, ABCC1, ALDH1A1, CYP3A4, EHMT2, FPR1, HPGD, ITGA4, KDM4E, PRMT1, VDR

Gene list: sulfinpyrazone TTD 00011126
